Organism: Homo sapiens
Source: Enrichr library Jensen COMPARTMENTS
Set type: proteins located in a subcellular compartment
Resource: http://compartments.jensenlab.org/

Genes (10):
RAB32, GPR143, DTNBP1, RAB38, DCT, TH, OCA2, TYRP1, TYR, SLC45A2

Gene list: Melanosome membrane
